microRNA set: polyribonucleotide 5'-hydroxyl-kinase activity (GO:0051736)
Species: Homo sapiens
Database: miEAA, GO Annotations indirect mature

microRNAs (1):
- hsa-miR-98-5p
